# gtpases

Organism: Homo sapiens
Source: Harmonizome dataset GeneRIF Biological Term Annotations
Set type: biological term
Association: gene-biological term associations from literature-supported statements describing functions of genes
Measurement: association by literature curation

Genes (164):
ABR, ACTA1, ACTC1, AGTR1, ANGPT1, AR, ARAP3, ARF1, ARF6, ARFGAP1, ARHGAP24, ARHGAP32, ARHGDIA, ARHGDIB, ARHGEF7, ARHGEF9, ARL4A, ARL4C, ARL4D, ARL8A, ARL8B, ATG16L1, ATL2, ATL3, AURKA,
BAIAP2, BHLHA15, CACNA1B, CACNA1C, CASP3, CAV1, CCR5, CDC42, CDC42EP2, CGNL1, CRHR1, CTNND1, CTNND2, CXCL12, CXCL8, CXCR4, CYTH2, DAAM1, DEF6, DIAPH1, DIAPH3, DLC1, EFNB1, ELMO2, EPHA3,
EPHB3, EXOC2, EXOC8, F3, F7, FAS, FGD1, FLNA, FLT1, GCC2, GDI1, GIT1, GLI1, GNL3L, GPHN, GPN1, GPN3, HOOK1, HRH1, IFNG, IGFBP1, ILK, IQSEC2, ITGAV, ITGB3,
ITSN2, KCNA5, KIF5B, KIT, KLHL20, KRAS, LAMTOR1, LAMTOR2, LAMTOR3, MRAS, MTA1, MTOR, NAV1, NEWENTRY, NRBP1, NTRK1, OCLN, OMA1, OPA1, PAK1, PAK2, PAK3, PALLD, PAX3, PDGFD,
PIK3CA, PIK3CG, PLAU, PLAUR, PLCB2, PLCG2, PPARG, PRKCB, PROCR, PTGS2, PTK2, PTK2B, RAB11A, RAB23, RAB26, RAB34, RAB3D, RAB4A, RAB5A, RAB9A, RABAC1, RAC1, RAC2, RAC3, RACGAP1,
RALA, RALB, RAP1A, RAP1GAP, RAP1GDS1, RASA1, RBSN, RGS19, RHOA, RHOB, RHOC, RHOG, RHOH, RHOQ, RHOT1, RHOT2, RHOV, RICTOR, RPTOR, S1PR1, SHANK2, SHH, SLC38A9, SLC9A3, SMAD7,
SMO, SMPD2, SNW1, SPARC, SRC, STARD13, TAX1BP3, TP53, TRIO, TRPC6, TYK2, VAV1, VAV2, WASF1
